Set: hsa-miR-4790-3p
Species: Homo sapiens
Database: Harmonizome dataset TargetScan Predicted Conserved microRNA Targets
Link: http://www.targetscan.org/cgi-bin/targetscan/vert_70/targetscan.cgi?mirg=hsa-miR-4790-3p
Set type: microRNA
Association: target gene-microRNA associations predicted using conserved miRNA seed sequences
Measurement: association by computational motif search

Genes (168):
SERBP1, FAM120A2P, MTCL3, BFAR, TOX3, WNK1, NRIP1, RBFOX3, PROS1, LHX1, PACRGL, YBX3, FAXC, PATZ1, KCNA3, RBM27, RHBDL3, SMIM13, TOX, ABCC1, FOXC1, PSMA5, FOXR2, CNOT6, KAT2A,
CD47, NETO1, ODF2L, EIF3J, ELOVL2, PPP2R5A, PAXBP1, IL12RB2, VGLL4, TRAM2, DDX6, KCNK10, DLX6, RCC2, FTH1, MED26, SGIP1, FBXL20, SLC35D1, BMP3, MAP1A, PMP22, ING1, ERMN, ARHGAP20,
CD4, RIPOR2, MAP9, FSTL1, UACA, SIKE1, TSC22D3, PRKCE, WDR26, DLC1, FAM78A, TRIM56, HOOK3, CA2, CNTD1, ECE2, TEX2, CPNE3, CNP, KCNJ10, MATR3, ATRX, VPS37D, GRIA4, VPS37B,
CACNA2D2, MPRIP, ARHGAP44, CHST11, MAN1A2, MIA3, TK2, GNB1, CBX3, CCND2, H3-3A, CAPN6, XPOT, ERBB3, VSNL1, CCND1, WIPF2, PAK2, ELAVL4, BCAP29, UBE2D3, RYR2, HIC2, MARCKS, RYBP,
PPP1R3D, LPP, NFATC3, SLC12A5, PURB, PRKCA, NEMP2, PRKCQ, PRR3, DCTN5, JADE1, MTMR3, KDM5C, USP14, ENC1, ANK3, RPS6KA6, EIF2AK1, XPO6, SLC12A2, ANKRD23, SRSF1, CCDC6, SP1, ZDHHC9,
TSPAN3, EIF4E, GNG2, FLVCR1, FXR1, PGM3, ZKSCAN8, GRIK3, C1orf21, FNBP1L, CNNM1, CNOT6L, GNAI2, CLTC, ATP2B2, CBX5, SLC36A1, MOB1B, CSNK1G1, CHST3, BCL11B, STEAP2, STX11, FGF1, GSPT1,
SAP30L, ANKRD52, LINC02898, TAOK1, NFAT5, U2SURP, ANTXR1, PTGFRN, KCMF1, DCLK1, SLAIN2, GIGYF2, TEAD1, MYSM1, NSD1, CACNA1C, CMTM4, CUX1
